Organism: Macaca mulatta
Source: Gene Ontology annotations
Aspect: biological process
Evidence codes: IBA biological aspect of ancestor; IEA electronic annotation

Genes annotated directly (1):
- CHD7 (chromodomain helicase DNA binding protein 7): involved in, IEA; IBA

Further genes annotated to more specific terms (20):
ATP8B1, EGR2, MAFB, TIFAB, PLXNA1, SEMA3F, PLXNA4, CTNNB1, SIX1, HOXA1, NPR2, NRP2, POU4F1, ACKR3, ISL1, SIX4, TMEM126A, NEUROG1, PLXNA3, PHOX2A

GO term: cranial nerve development
The process whose specific outcome is the progression of the cranial nerves over time, from its formation to the mature structure. The cranial nerves are composed of twelve pairs of nerves that emanate from the nervous tissue of the hindbrain. These nerves are sensory, motor, or mixed in nature, and provide the motor and general sensory innervation of the head, neck and viscera. They mediate vision, hearing, olfaction and taste and carry the parasympathetic innervation of the autonomic ganglia that control visceral functions.
Identifier: GO:0021545
Parent terms: is a nerve development
Child terms with annotated genes: olfactory nerve development (2); optic nerve development (1); oculomotor nerve development (2); trochlear nerve development (1); trigeminal nerve development (7); abducens nerve development (2); facial nerve development (5); vestibulocochlear nerve development (5); cranial nerve morphogenesis (12); cranial nerve maturation (1); cranial ganglion development (4)
